Gene set: Childhood Acute Monocytic Leukemia
Species: Homo sapiens
Database: Harmonizome dataset DisGeNET Gene-Disease Associations
Link: https://www.disgenet.org/browser/0/1/0/C0279646
Set type: disease
Association: gene-disease associations curated from genetic association studies
Measurement: genetic association by data aggregation from genome-wide association and other genetic association studies

Genes (63):
ABI1, ACR, AMFR, APOA1, ARHGAP26, CAB39L, CASP1, CD36, CIRBP, CREBBP, CSF3, CX3CL1, CXCL8, DERL3, DNMT3A, ELL, EP300, ERVW-1, ETS1, FABP4, FANCB, FLT3, GORASP1, HLA-A, IL6,
ITGAM, ITGB2, JARID2, KAT6A, KMT2A, MLLT3, MLLT6, MYH11, MYO1F, NME1, NONO, NPM1, NUP98, PHF6, PIK3CA, PIK3CB, PIK3CD, PIK3CG, PLA2G4A, PLG, PPARG, PRKAA1, PRKAA2, PRKAB1, RARA,
RELA, RORA, SEPTIN6, SEPTIN9, SIRPA, SYT1, SYVN1, TFRC, TOP1, TXN, VCAM1, VDR, WNK1
